GO term: Wnt signaling pathway involved in somitogenesis
Species: Rattus norvegicus
Database: Gene Ontology annotations
Description: The series of molecular signals initiated by binding of Wnt protein to a frizzled family receptor on the surface of the target cell and ending with a change in cell state that contributes to somitogenesis.
Identifier: GO:0090244
Synonyms: Wnt receptor signaling pathway involved in somitogenesis; Wnt receptor signalling; Wnt-activated signaling pathway involved in somitogenesis
Parent terms: is a Wnt signaling pathway; part of somitogenesis
Aspect: biological process
Evidence codes: ISO sequence orthology

Genes annotated directly (2):
- Dkk1 (dickkopf WNT signaling pathway inhibitor 1): acts upstream of or within, ISO
- Sfrp2 (secreted frizzled-related protein 2): acts upstream of or within, ISO
